Transcription factor: TWIST1 (twist family bHLH transcription factor 1)
Species: Homo sapiens
Database: ChEA3 tissue library, hematopoietic
Content: genes co-expressed with the factor in samples of this tissue

Co-expressed genes (300):
HOXC5, CH17-140K24.5, HAND2, ELAVL4, TBX2, RGS5, TBX3, STMN2, MYCN, PHYHIPL, NRCAM, PHOX2A, MARCHF11, FAM163B, SLC18A3, MAP2, DDC, HOXC8, MAB21L2, MAB21L1, SYNPO2, CLVS2, HMX1, FAM167A, HOXD8,
SFRP1, VIP, SHC3, CNTFR, GPR50, GAP43, PTN, TLX2, ODAM, SCG2, TAGLN3, NEFL, INA, HRH3, PRPH, AC009336.19, HOXD4, ADAMTS19, UNC5B, TFAP2B, TRIM67, SNAP91, TH, PRSS12, CPLX2,
PCDHA8, NEFM, PCDHB6, L1CAM, LGR5, ADAMTS9, TPBGL, CCND1, PHF21B, MEX3A, DPYSL4, VAX2, PCDHB4, IGSF9B, SYN2, KIF5C, HOXC4, RIMS4, CHGA, ST8SIA2, PLPPR4, NMNAT2, MTUS1, PFN2, CHST8,
INSRR, PLPPR5, HOXD9, CHRM2, NSG2, DKK1, DOK4, FAIM2, CDK5R2, GNAO1, NKAIN1, BCHE, RP11-415I12.2, CELF3, UCHL1, SLITRK6, TUB, RBFOX2, SCRT2, PCDHA11, MAP1B, CACNG7, PCDHA12, ANK2, INSM2,
KIF21A, FABP6, CEND1, C14orf132, TCEAL7, NACAD, GRIA2, SRRM3, PHOX2B, CNTN2, IGFBP5, RTL5, NCS1, RIMBP2, SLC6A15, ANTXR1, HOXD3, VGF, ASCL1, POPDC3, DQX1, GREM1, SCARF2, SNAP25, SCGN,
AC009014.3, KLHL13, MLLT11, SCRT1, KIF26B, PDZD4, GAL3ST3, PCDHA2, EDNRA, PRRX2, MXRA7, FEV, TMEM198, CBLN1, XKR7, LRRTM1, SPATS1, CRABP2, ARHGEF25, OLFM2, LRRC4B, B4GALNT1, CDH24, IGFBPL1, KCNC1,
TUBB3, RP11-656G20.1, TEAD1, DPT, PCDHGC3, UNC5C, DDR2, SYT4, PRSS3, NCAM1, RAI2, DGKI, SCG5, TMEM151B, ALCAM, MYO1B, GRIN1, CHRNB2, RET, PCDHAC2, TBX20, RGS4, IL13RA2, ADAM23, RASL11B,
HR, NES, JPH4, TUBB2B, CAMSAP2, KCNJ8, PCDHA14, EML5, TCAF1, PCDHB10, TRIO, FAM222A, MARK1, CRMP1, OR5AO1P, ATP1A3, HOXC9, COL22A1, EMILIN1, GPRIN1, HSPA12A, KCTD16, PDIA2, SNX7, RP11-834C11.12,
BDKRB2, KIAA0408, ACTL6B, HCN2, FERMT2, MACROH2A2, ABCD2, SLC7A2, CCDC89, RNF112, APP, ISL1, ABCA3, PTMS, TAFA5, CSRNP3, XPR1, EPB41L1, CLMP, GULP1, PCDHGC4, ATOH8, SEZ6L2, CADM1, LAMB1,
PCOLCE, ENAH, ELAVL3, CNTN1, DCHS1, GATA3, RP11-359E7.3, DCX, CACNG4, CPE, TIMP2, PCDH18, DBN1, DAB2IP, CEP44, ELOVL4, TRIL, SMAD9, LPAR1, CAMKV, TRAM1L1, C1QL4, PCGF2, UNC5A, PDLIM4,
KCNQ2, MMP2, PTPRN, TBC1D16, KIF3C, PCBP4, NCKAP1, NYAP1, ZNF536, KCTD12, IQCJ-SCHIP1, ATP2B3, FKBP10, LRRC17, HPCA, RP3-403A15.5, MSANTD3-TMEFF1, DIP2C, TM4SF4, THY1, FDCSP, SAMD11, PDGFRB, NPY2R, B4GALNT4,
CCDC3, FAM131C, PCDHA1, KIF26A, RP11-178C3.8, GNG4, VPS37D, LUM, CHRNA3, ZNF423, NTM, SGCB, CBARP, SYT1, LURAP1L, KRTAP5-2, DSTN, FAM219A, LAMC1, GAL, DKK2, MTCL3, NUAK1, SHC1, SOX11
